Paneth cells, Small intestine
Homo sapiens, singleCellBase

Papers: Human Intestinal Organoids Maintain Self-Renewal Capacity and Cellular Diversity in Niche-Inspired Culture Condition
Tissue: Small intestine

Markers, PMID 30526881 (2):
PLA2G2, DEFA6
